Organism: Homo sapiens
Source: Harmonizome dataset DisGeNET Gene-Disease Associations
Set type: disease
Association: gene-disease associations curated from genetic association studies
Measurement: genetic association by data aggregation from genome-wide association and other genetic association studies

Genes (125):
HSPA5, RCC2, PMS2, MSH2, CXCL12, MTUS1, EPHB2, PITX2, ALK, REG1A, TCF3, PDCD1LG2, CEACAM5, RERG, PML, SULF1, NDUFS7, TIMP1, CTLA4, MGMT, DCTN6, LIAT1, PAX5, PECAM1, IFI27,
VCAM1, PMS1, PCNA, CD8A, MSH6, PRDM2, CD40LG, SLCO5A1, CDKN2A, MLH1, CSNK2A1, IL1B, CTDP1, TMED7, GATA3, MAP3K8, INPP5K, IDH2, SIL1, MBD4, TIMP2, TET2, CSF1R, FRZB, MYC,
TCF7L1, RAB32, FASN, NFIX, MARCKS, JAK3, MS4A1, TGFBR2, ZNRD2, CD14, PPP1R2C, APTX, MLH3, TMED7-TICAM2, SFRP1, POLE, IL6, COL11A2, RNF43, PTEN, EIF2AK3, RUNX3, IL17A, WWOX, TYMS,
PARP1, NAV3, PROM1, PTGS2, DNAJC3, RAMP2, HRAS, ACVR2A, DPYD, PSMD9, TIMP3, TIGIT, CNOT7, APC, CARD11, IFNG, MUC2, TP53, MRC1, MTHFR, BAX, FGF2, MUC5AC, CTNNB1, PHF6,
SFRP4, DCC, TICAM2, MMP3, NLRP2, CTNND2, KRT20, CD274, IFT140, EGFR, PHB2, PTGES, CD86, MET, NBN, HSPA4, PIK3CA, CEBPA, ASXL1, CYLD, BRAF, KRAS, DUSP4, VEGFA, COQ8A

Set: Marinesco-Sjogren Syndrome
Link: https://www.disgenet.org/browser/0/1/0/C0024814
